Gene list: Abnormal Axon Fasciculation MP:0009450
Species: Mus musculus
Database: Enrichr library MGI Mammalian Phenotype Level 4 2024
Set type: genes associated with a phenotype
Resource: http://www.informatics.jax.org/

Genes (20):
Shtn1 Ror1 Cntn1 Sema3a Ntrk2 B4gat1 Pex10 Sox10 Ephb1 Megf8 Hspa5 Crtac1 Crppa Dscam Nr2e1 Cnr1 Sema3f Adgrg6 Fbxo45 Erbb3
